corticotropin hormone receptor binding
Canis lupus familiaris, Gene Ontology annotations

Binding to a corticotropin hormone receptor.

Identifier: GO:0031780
Synonyms: ACTH receptor binding; adrenocorticotropin hormone receptor binding; adrenocorticotropin receptor binding; corticotropin receptor binding
Parent terms: is a melanocortin receptor binding
Aspect: molecular function
Evidence codes: IEA electronic annotation

Genes annotated directly (2):
- A0A8I3PKQ4: enables, IEA
- MRAP2 (melanocortin 2 receptor accessory protein 2): enables, IEA
